Pathway: Amiodarone Action Pathway
Species: Mus musculus
Database: PathWhiz, Enrichment Map gene sets
Identifier: PW000642
Note: members projected from human orthologs

Genes (47):
Abcc8, Abcc9, Adrb1, Atp1a1, Atp1a2, Atp1a3, Atp1b1, Atp1b2, Atp1b3, Atp1b4, Atp2a2, Cacna1c, Cacna1g, Cacna1h, Cacna2d2, Cacnb1, Chrm2, Dlg1, Hcn4, Kcna5, Kcnd3, Kcne1, Kcne2, Kcnh2, Kcnj11,
Kcnj2, Kcnj3, Kcnj4, Kcnj5, Kcnj8, Kcnk1, Kcnq1, Mcu, Prkaca, Prkacb, Prkar1a, Prkar1b, Prkar2a, Prkar2b, Ryr2, Scn5a, Slc8a1, Slc9a1, Snta1, Sntb1, Sntb2, Tpm2
